MRPL39
Homo sapiens, Enrichr library huMAP

Set type: proteins that physically interact with the named protein or belong to its complex
Resource: http://proteincomplexes.org/

Genes (42):
RCC1L, MRPL22, MRPL9, MRPL58, MRPL38, MRPL47, MRPL43, MRPL30, MRPL35, MRPL17, MRPL27, MRPL48, MRPL33, MRPL46, MRPL41, MRPL51, MRPL53, MRPL52, MRPL24, MRPL10, MRPL50, MRPL21, YARS2, MRPL3, MRPL37,
MRPL4, MRPL13, MRPL28, MRPL12, MRPL57, MRPL19, MRPL2, MRPL11, TRUB2, MRPL32, MRPL34, MRM3, MRPL20, MRPL54, MRPL55, MRPS18A, MRPL14
